GO term: 3' overhang single-stranded DNA endonuclease activity
Species: Candida albicans SC5314
Database: Gene Ontology annotations
Description: Catalysis of the hydrolysis of ester linkages within 3' overhang single-stranded deoxyribonucleic acid by creating internal breaks.
Identifier: GO:1990599
Synonyms: 3' overhang single-stranded DNA endodeoxyribonuclease activity
Parent terms: is a single-stranded DNA endonuclease activity
Aspect: molecular function
Evidence codes: IBA biological aspect of ancestor; IEA electronic annotation

Genes annotated directly (1):
- RAD1 (ssDNA endodeoxyribonuclease): enables, IEA | contributes to, IBA
